F-box-like/WD repeat-containing protein TBL1X (TBL1X)
Therapeutic Target Database, clinical trial target

Gene: TBL1X
Synonyms: SMAP55; Transducin beta-like protein 1X; Transducin-beta-like protein 1, X-linked
Function: F-box-like protein involved in the recruitment of the ubiquitin/19S proteasome complex to nuclear receptor-regulated transcription units (PubMed:14980219). Plays an essential role in transcription activation mediated by nuclear receptors. Probably acts as integral component of corepressor complexes that mediates the recruitment of the 19S proteasome complex, leading to the subsequent proteasomal degradation of transcription repressor complexes, thereby allowing cofactor exchange (PubMed:21240272). {ECO:0000269|PubMed:14980219, ECO:0000269|PubMed:21240272}.

Drugs by highest clinical status
Phase 1: SY-2101; Tegavivint
